nuclear-transcribed mRNA catabolic process
Mus musculus, Gene Ontology annotations

The chemical reactions and pathways resulting in the breakdown of nuclear-transcribed mRNAs in eukaryotic cells.

Identifier: GO:0000956
Synonyms: nuclear mRNA breakdown; nuclear mRNA catabolism; nuclear mRNA degradation
Parent terms: is a mRNA catabolic process
Child terms with annotated genes: nuclear-transcribed mRNA catabolic process, nonsense-mediated decay (30); nuclear-transcribed mRNA catabolic process, deadenylation-dependent decay (35); nuclear-transcribed mRNA poly(A) tail shortening (20); deadenylation-dependent decapping of nuclear-transcribed mRNA (13); nuclear-transcribed mRNA catabolic process, deadenylation-independent decay (7); nuclear-transcribed mRNA catabolic process, non-stop decay (5); nuclear-transcribed mRNA catabolic process, no-go decay (7); nuclear mRNA surveillance (16); histone mRNA catabolic process (11)
Aspect: biological process
Evidence codes: IBA biological aspect of ancestor; IEA electronic annotation; IMP mutant phenotype; ISO sequence orthology; ISS sequence or structural similarity

Genes annotated directly (6):
- Ddx5 (DEAD box helicase 5): involved in, ISS; ISO
- Dhx34 (DExH-box helicase 34): involved in, ISO
- Pan2 (PAN2 poly(A) specific ribonuclease subunit): acts upstream of or within, ISO
- Rc3h1 (RING CCCH (C3H) domains 1): involved in, IMP PMID:20639877; ISS; IEA; ISO
- Skic3 (SKI3 subunit of superkiller complex): involved in, IBA; IEA; ISO
- Xrn1 (5'-3' exoribonuclease 1): involved in, IEA; IBA; ISO

Genes annotated directly: involved in, IEA (6):
Lsm4, Lsm7, Pnrc1, Pnrc2, Dis3, Lsm1

Genes annotated directly: involved in, IEA; ISO (7):
Exosc10, Exosc4, Exosc9, Nbas, Skic2, Skic8, Upf1

Genes annotated directly: involved in, IBA (6):
- Exosc3 (exosome component 3)
- Exosc2 (exosome component 2)
- Dxo (decapping exoribonuclease)
- Ncbp2 (nuclear cap binding protein subunit 2)
- Mrto4 (mRNA turnover 4, ribosome maturation factor)
- Xrn2 (5'-3' exoribonuclease 2)

Genes annotated directly: involved in, ISS; IEA; ISO (4):
Ago1 Dis3l2 Nbdy Thrap3

Further genes annotated to more specific terms (77):
- Edc4 (enhancer of mRNA decapping 4)
- Noct (nocturnin)
- Smg6 (SMG6 nonsense mediated mRNA decay factor)
- Exosc8 (exosome component 8)
- Myef2 (myelin basic protein expression factor 2, repressor)
- Zc3h12a (zinc finger CCCH type containing 12A)
- Rbm8a (RNA binding motif protein 8a)
- Pelo (pelota mRNA surveillance and ribosome rescue factor)
- Dcp2 (decapping mRNA 2)
- Dcp1a (decapping mRNA 1A)
- Angel1 (angel homolog 1)
- Mlh1 (mutL homolog 1)
- Cnot6l (CCR4-NOT transcription complex, subunit 6-like)
- Patl2 (protein associated with topoisomerase II homolog 2 (yeast))
- Zfp36l1 (zinc finger protein 36, C3H type-like 1)
- Ctif (CBP80/20-dependent translation initiation factor)
- Rnps1 (RNA binding protein with serine rich domain 1)
- Upf3b (UPF3 regulator of nonsense transcripts homolog B (yeast))
- Dcp1b (decapping mRNA 1B)
- Ssb (small RNA binding exonuclease protection factor La)
- Eif4a3l2 (eukaryotic translation initiation factor 4A3 like 2)
- Zfp36 (zinc finger protein 36)
- Magoh (mago homolog, exon junction complex core component)
- Exosc5 (exosome component 5)
- Cnot1 (CCR4-NOT transcription complex, subunit 1)
- Smg9 (SMG9 nonsense mediated mRNA decay factor)
- Swt1 (SWT1 RNA endoribonuclease homolog (S. cerevisiae))
- Epha4 (Eph receptor A4)
- Smg5 (SMG5 nonsense mediated mRNA decay factor)
- Parn (poly(A)-specific ribonuclease (deadenylation nuclease))
- Exosc6 (exosome component 6)
- Pan3 (PAN3 poly(A) specific ribonuclease subunit)
- Cnot8 (CCR4-NOT transcription complex, subunit 8)
- Upf3a (UPF3 regulator of nonsense transcripts homolog A (yeast))
- Tent4b (terminal nucleotidyltransferase 4B)
- Hbs1l (Hbs1-like (S. cerevisiae))
- Caprin1 (cell cycle associated protein 1)
- Edc3 (enhancer of mRNA decapping 3)
- Gtpbp2 (GTP binding protein 2)
- Atm (ataxia telangiectasia mutated)
- Exosc1 (exosome component 1)
- Pabpn1l (poly(A)binding protein nuclear 1-like)
- Pde6c (phosphodiesterase 6C, cGMP specific, cone, alpha prime)
- Cnot7 (CCR4-NOT transcription complex, subunit 7)
- Smg8 (SMG8 nonsense mediated mRNA decay factor)
- Cnot3 (CCR4-NOT transcription complex, subunit 3)
- Cnot9 (CCR4-NOT transcription complex, subunit 9)
- Smg7 (SMG7 nonsense mediated mRNA decay factor)
- Smg1 (SMG1 nonsense mediated mRNA decay associated PI3K related kinase)
- Mtpap (mitochondrial poly(A) polymerase)
- Eif4a3 (eukaryotic translation initiation factor 4A3)
- Zfp36l2 (zinc finger protein 36, C3H type-like 2)
- Pnldc1 (poly(A)-specific ribonuclease (PARN)-like domain containing 1)
- Cnot6 (CCR4-NOT transcription complex, subunit 6)
- Eif3e (eukaryotic translation initiation factor 3, subunit E)
- Dcps (decapping enzyme, scavenger)
- Magohb (mago homolog B, exon junction complex core component)
- Fmr1 (fragile X messenger ribonucleoprotein 1)
- Samd4 (sterile alpha motif domain containing 4)
- Cnot2 (CCR4-NOT transcription complex, subunit 2)
- Patl1 (protein associated with topoisomerase II homolog 1 (yeast))
- Tent2 (terminal nucleotidyltransferase 2)
- N4bp2 (NEDD4 binding protein 2)
- Exosc7 (exosome component 7)
- Pde12 (phosphodiesterase 12)
- Tesk1 (testis specific protein kinase 1)
- Zcchc7 (zinc finger, CCHC domain containing 7)
- Samd4b (sterile alpha motif domain containing 4B)
- Eif4a3l1 (eukaryotic translation initiation factor 4A3 like 1)
- Rc3h2 (ring finger and CCCH-type zinc finger domains 2)
- Zfp36l3 (zinc finger protein 36, C3H type-like 3)
- Upf2 (UPF2 regulator of nonsense transcripts homolog (yeast))
- Pym1 (PYM homolog 1, exon junction complex associated factor)
- Csde1 (cold shock domain containing E1, RNA binding)
- Ncbp1 (nuclear cap binding protein subunit 1)
- Hnrnpm (heterogeneous nuclear ribonucleoprotein M)
- Cnot4 (CCR4-NOT transcription complex, subunit 4)
